Organism: Gallus gallus
Source: miRDB v6.0
Method: targets predicted by MirTarget, scored from 50 to 100; a score above 80 is most likely real

Predicted targets, score 80 to 90 (8):
NUP155, LOC419888, GPHN, PPARD, SCUBE2, PTPRJ, BPGM, POLQ

Predicted targets, score 90 to 100 (1):
- C21orf91 (C21orf91 homolog)

Transcript models since retired from RefSeq, score 80 or more (1):
XM_015287541

microRNA: gga-miR-10c-3p
